Organism: Homo sapiens
Source: Enrichr library Virus-Host PPI P-HIPSTer 2020
Set type: human proteins that interact, or are predicted to interact, with a virus or viral protein
Resource: http://phipster.org/

Genes (291):
ABL1, ABTB1, ABTB2, ABTB3, AHCY, ANKFY1, APP, ARF6, ARHGEF4, ARL2, ARRB2, ASB9, ATM, ATRN, ATRNL1, B2M, BACH1, BACH2, BAG3, BAG6, BARD1, BCL6, BCL6B, BRCA1, BTBD1,
BTBD16, BTBD17, BTBD18, BTBD19, BTBD2, BTBD3, BTBD6, BTBD7, BTBD8, BTBD9, CALM1, CALR, CCIN, CD8A, CDK2, CHD4, CSNK2A1, CTNNB1, CTRB1, CTRB2, CTRL, CUL1, DIAPH1, DTX3, ECT2,
EGFR, ELAVL1, ENC1, EP300, ESR1, EVL, EZR, FASLG, FBXO42, FBXO6, FMNL1, FN1, GAN, GMCL1, GMCL2, GPR148, GRB2, GRK2, GRK3, GZF1, HCFC1, HCFC2, HDAC1, HGS, HIC1,
HIC2, HSP90AB1, HSPA4, HSPA5, HSPA8, IBTK, ISG15, ITGA4, IVNS1ABP, KBTBD11, KBTBD12, KBTBD13, KBTBD2, KBTBD3, KBTBD4, KBTBD6, KBTBD7, KBTBD8, KCNC1, KCNC4, KCNG2, KCNG3, KCNRG, KCNS2, KCTD1,
KCTD10, KCTD12, KCTD13, KCTD14, KCTD16, KCTD17, KCTD18, KCTD19, KCTD2, KCTD21, KCTD3, KCTD4, KCTD5, KCTD6, KCTD7, KCTD8, KCTD9, KEAP1, KLHDC1, KLHDC10, KLHDC2, KLHDC3, KLHDC4, KLHDC7B, KLHDC8A,
KLHDC8B, KLHL1, KLHL10, KLHL11, KLHL12, KLHL13, KLHL14, KLHL15, KLHL17, KLHL18, KLHL2, KLHL20, KLHL21, KLHL22, KLHL23, KLHL24, KLHL25, KLHL26, KLHL27, KLHL28, KLHL29, KLHL3, KLHL30, KLHL31, KLHL32,
KLHL33, KLHL34, KLHL35, KLHL36, KLHL38, KLHL4, KLHL40, KLHL41, KLHL42, KLHL5, KLHL6, KLHL7, KLHL8, KLHL9, LCMT2, LGALS3BP, LILRB1, LILRB2, LZTR1, MCPH1, MDM2, MEGF8, MKLN1, MSN, MYNN,
NACC1, NACC2, NBN, NEDD8, NKRF, NPM1, PARP1, PATZ1, PAXIP1, PCK1, PCNA, PFAS, PKM, PRKAA1, PRKAB1, PRKAB2, PSMD4, RABEPK, RAD23A, RAD23B, RAPH1, RB1, RBL1, RBL2, RCBTB1,
RCBTB2, RHOBTB1, RHOBTB2, RHOBTB3, RPS27A, SANBR, SFN, SHKBP1, SIRT1, SKP1, SKP2, SLX4, SMAD3, SNCA, SNX1, SOCS2, SOX2, SPOP, SPOPL, SQSTM1, SRC, SRPK2, STAT1, STAT3, STK25,
SUMO1, SUMO2, TARS1, TNFAIP1, TP53, TRAF5, TRIM28, TUBB, UBB, UBC, UBD, VARS1, VCAM1, VCP, VCPIP1, VHL, VHLL, WNK2, YWHAB, YWHAE, YWHAG, YWHAH, YWHAQ, YWHAZ, ZBTB1,
ZBTB10, ZBTB11, ZBTB12, ZBTB14, ZBTB16, ZBTB17, ZBTB18, ZBTB2, ZBTB20, ZBTB21, ZBTB22, ZBTB24, ZBTB25, ZBTB26, ZBTB3, ZBTB32, ZBTB33, ZBTB34, ZBTB35, ZBTB37, ZBTB38, ZBTB39, ZBTB4, ZBTB40, ZBTB41,
ZBTB42, ZBTB43, ZBTB44, ZBTB45, ZBTB46, ZBTB47, ZBTB48, ZBTB49, ZBTB5, ZBTB6, ZBTB7A, ZBTB7B, ZBTB7C, ZBTB8A, ZBTB8B, ZBTB9

Gene set: Ectromelia virus ERPV kelch-like protein
